# TG(22:4(7Z,10Z,13Z,16Z)/20:4(8Z,11Z,14Z,17Z)/20:4(8Z,11Z,14Z,17Z))

Organism: Homo sapiens
Source: Harmonizome dataset HMDB Metabolites of Enzymes
Set type: metabolite
Association: protein-metabolite associations by manual literature curation
Measurement: association by literature curation

Genes (34):
APOE, DGAT1, CD36, MGLL, MTTP, APOC3, LIPE, LIPC, PNPLA3, MOGAT3, LPL, LIPG, APOA1, CETP, LIPA, CPT1B, CPT1A, CES1, APOA4, LIPF, DGAT2, MOGAT1, PLB1, PNLIPRP1, APOB,
CEL, MOGAT2, PNLIPRP2, CPT2, SLC27A1, APOA5, PNPLA4, P4HB, PNLIP

Link: http://www.hmdb.ca/metabolites/HMDB54869
